microRNA set: Polr1e
Species: Mus musculus
Database: miEAA, miRTarBase mature

microRNAs (6):
mmu-miR-1896 mmu-miR-24-3p mmu-miR-3064-5p mmu-miR-3085-3p mmu-miR-350-3p mmu-miR-452-3p
